lactosylceramide 1,3-N-acetyl-beta-D-glucosaminyltransferase activity
Homo sapiens, Gene Ontology annotations

Catalysis of the reaction: a beta-D-Gal-(1->4)-beta-D-Glc-(1<->1)-Cer(d18:1(4E)) + UDP-N-acetyl-alpha-D-glucosamine = a beta-D-GlcNAc-(1->3)-beta-D-Gal-(1->4)-beta-D-Glc-(1<->1)-Cer(d18:1(4E)) + H+ + UDP.

Identifier: GO:0047256
Parent terms: is a acetylglucosaminyltransferase activity
Aspect: molecular function
Evidence codes: EXP inferred from experiment; IDA direct assay; IEA electronic annotation; TAS traceable author statement

Genes annotated directly (1):
- B3GNT5 (UDP-GlcNAc:betaGal beta-1,3-N-acetylglucosaminyltransferase 5): enables, EXP PMID:11283017; IDA PMID:11384981; TAS; IEA
